Gene list: Chronic polyradiculoneuritis
Species: Homo sapiens
Database: Enrichr library Rare Diseases GeneRIF Gene Lists
Set type: genes associated with a disease
Resource: https://www.ncbi.nlm.nih.gov/gene/about-generif

Genes (43):
NRG3, FCGR2B, MSN, CD1E, TAPBP, MFN2, MPZ, CACNA1A, CNTN1, KIF1B, AIF1, CSGALNACT1, MMP2, YWHAQ, CST3, PRF1, EZR, AIRE, ICOSLG, MAG, CD1A, STAT1, TTR, GJB1, ICOS,
TNFRSF1A, RDX, STAT3, HP, HLA-DRB1, BDNF, CLEC10A, CNTN2, GLDN, CYBB, SH2D2A, TNFSF13B, CD59, NFASC, TGFB1, TBX21, CTLA4, TDP2
